# Bipolar cells, Eye

Organism: Mus musculus
Source: singleCellBase
Tissue: Eye

Markers, PMID 32620864 (3):
Grm6 Pcp2 Bhlhe23

Papers: Comprehensive identification of mRNA isoforms reveals the diversity of neural cell-surface molecules with roles in retinal development and disease
